Curated Gene Ontology annotations of one organism
Evidence codes: IDA direct assay

long-chain fatty acid biosynthetic process (biological process, GO:0042759)
- D4Des (Acyl-lipid (7-3)-desaturase): involved in, IDA PMID:17291553
- D8Des (Acyl-lipid 8-desaturase): involved in, IDA PMID:17291553
- D5Des (Acyl-lipid (8-3)-desaturase): involved in, IDA PMID:17291553

unsaturated fatty acid biosynthetic process (biological process, GO:0006636)
- D4Des: involved in, IDA PMID:17291553
- D8Des: involved in, IDA PMID:17291553
- D5Des: involved in, IDA PMID:17291553

oxidoreductase activity, acting on paired donors, with oxidation of a pair of donors resulting in the reduction of molecular oxygen to two molecules of water (molecular function, GO:0016717)
- D4Des: enables, IDA PMID:17291553
- D8Des: enables, IDA PMID:17291553
- D5Des: enables, IDA PMID:17291553

Organism: Rebecca salina
